# contractile muscle fiber

Organism: Danio rerio
Source: Gene Ontology annotations
Aspect: cellular component
Evidence codes: IBA biological aspect of ancestor

Fibers, composed of actin, myosin, and associated proteins, found in cells of smooth or striated muscle.

Genes annotated directly (1):
- myl1 (myosin, light chain 1, alkali; skeletal, fast): is active in, IBA

Further genes annotated to more specific terms (103):
myoz1b, pkd2, gatad1, myhz1.2, lmod1a, myh11b, ppp1r12a, dst, syne1b, nrap, myhz1.1, myh7bb, tcap, tnni1c, myhz1.1l, ldb3b, lmod2b, tnni4b.1, nexn, ccdc141, twf2b, klhl41b, lmod1b, tnnt3b, unc45b,
pdlim3b, lrrc39, kcnn3, styxl2, pdlim7, cavin4a, mybpha, kcnn1b, syne1a, myom2a, ttn.1, synm, myoz3a, myh7, synpo2b, ldb3a, ryr1b, casq1a, desma, fermt2, casq1b, mybpc2b, myha, smyd1a, cbfb,
myom1b, smn1, tnnt2e, zgc:66156, myh7l, adprhl1, tnnc2.1, myom1a, fhl1a, bag3, polr2m, tnni2a.2, abraa, arhgef25a, obscna, cisha, synpo2lb, klhl41a, myh7ba, spega, lmod3, sptbn4b, tnni1d, tnnt2b, tnni2a.4,
kcnn1a, synpo2a, sptbn1, kbtbd13a, myot, tnnt3a, pyroxd1, klhl40b, dctn4, si:dkey-29b11.3, mtm1, neb, mtmr12, tnni4a, tnni2a.1, palld, tnni2b.1, tnni1a, myoz2b, wu:fc13h05, myhz1.3, pdlim2, kcnn2, mybpc2a, klhl40a,
lims1, myhb, lmod2a

Identifier: GO:0043292
Synonyms: contractile fibre
Parent terms: is a intracellular membraneless organelle; is a supramolecular fiber; part of cytoplasm
Child terms with annotated genes: myofibril (103)
